Organism: Drosophila melanogaster
Source: Alliance of Genome Resources curated wild-type expression

Genes expressed here (1):
- Or10a (Odorant receptor 10a): (adult stage, in situ reporter) PMID:16139208; (adult stage, in situ reporter) PMID:16139209; 1 more

Structure: antennal lobe glomerulus DL1
Dorso-lateral glomerulus of the adult antennal lobe. It lies lateral to glomerulus DM3 and medial to glomerulus DL5.
Identifier: FBbt:00003968
Synonyms: antennal glomerulus DL1
Parent terms: is a adult olfactory antennal lobe glomerulus
